Organism: Homo sapiens
Source: Enrichr library Virus-Host PPI P-HIPSTer 2020
Set type: human proteins that interact, or are predicted to interact, with a virus or viral protein
Resource: http://phipster.org/

Genes (43):
- ARRB2 (arrestin beta 2)
- B2M (beta-2-microglobulin)
- BAG3 (BAG cochaperone 3)
- BRCA1 (BRCA1 DNA repair associated)
- CD8A (CD8 subunit alpha)
- CTNNB1 (catenin beta 1)
- FN1 (fibronectin 1)
- GRB2 (growth factor receptor bound protein 2)
- HFE (homeostatic iron regulator)
- HLA-A (major histocompatibility complex, class I, A)
- HLA-B (major histocompatibility complex, class I, B)
- HLA-C (major histocompatibility complex, class I, C)
- HLA-DMA (major histocompatibility complex, class II, DM alpha)
- HLA-DPA1 (major histocompatibility complex, class II, DP alpha 1)
- HLA-DQA2 (major histocompatibility complex, class II, DQ alpha 2)
- HLA-DRA (major histocompatibility complex, class II, DR alpha)
- HLA-DRB1 (major histocompatibility complex, class II, DR beta 1)
- HLA-DRB3 (major histocompatibility complex, class II, DR beta 3)
- HLA-E (major histocompatibility complex, class I, E)
- HLA-F (major histocompatibility complex, class I, F)
- HLA-G (major histocompatibility complex, class I, G)
- HLA-H (major histocompatibility complex, class I, H (pseudogene))
- ITGA4 (integrin subunit alpha 4)
- KIR3DS1 (killer cell immunoglobulin like receptor, three Ig domains and short cytoplasmic tail 1)
- LILRB1 (leukocyte immunoglobulin like receptor B1)
- LILRB2 (leukocyte immunoglobulin like receptor B2)
- MICA (MHC class I polypeptide-related sequence A)
- RB1 (RB transcriptional corepressor 1)
- RBL1 (RB transcriptional corepressor like 1)
- RBL2 (RB transcriptional corepressor like 2)
- SFN (stratifin)
- SRC (SRC proto-oncogene, non-receptor tyrosine kinase)
- STAT1 (signal transducer and activator of transcription 1)
- STAT3 (signal transducer and activator of transcription 3)
- ULBP1 (UL16 binding protein 1)
- ULBP2 (UL16 binding protein 2)
- VCAM1 (vascular cell adhesion molecule 1)
- YWHAB (tyrosine 3-monooxygenase/tryptophan 5-monooxygenase activation protein beta)
- YWHAE (tyrosine 3-monooxygenase/tryptophan 5-monooxygenase activation protein epsilon)
- YWHAG (tyrosine 3-monooxygenase/tryptophan 5-monooxygenase activation protein gamma)
- YWHAH (tyrosine 3-monooxygenase/tryptophan 5-monooxygenase activation protein eta)
- YWHAQ (tyrosine 3-monooxygenase/tryptophan 5-monooxygenase activation protein theta)
- YWHAZ (tyrosine 3-monooxygenase/tryptophan 5-monooxygenase activation protein zeta)

Gene list: Human adenovirus 46 156R
